Organism: Homo sapiens
Source: Enrichr library GO Biological Process 2026
Set type: genes annotated to a Gene Ontology biological process
Resource: http://www.geneontology.org/

Genes (88):
- TRAK1 (trafficking kinesin protein 1)
- PLOD3 (procollagen-lysine,2-oxoglutarate 5-dioxygenase 3)
- GALNT18 (polypeptide N-acetylgalactosaminyltransferase 18)
- CHST10 (carbohydrate sulfotransferase 10)
- ST6GALNAC4 (ST6 N-acetylgalactosaminide alpha-2,6-sialyltransferase 4)
- GALNT9 (polypeptide N-acetylgalactosaminyltransferase 9)
- CRPPA (CDP-L-ribitol pyrophosphorylase A)
- FUT5 (fucosyltransferase 5)
- GALNT1 (polypeptide N-acetylgalactosaminyltransferase 1)
- FUT6 (fucosyltransferase 6)
- TET3 (tet methylcytosine dioxygenase 3)
- DPM3 (dolichyl-phosphate mannosyltransferase subunit 3, regulatory)
- ST6GALNAC2 (ST6 N-acetylgalactosaminide alpha-2,6-sialyltransferase 2)
- GCNT1 (glucosaminyl (N-acetyl) transferase 1)
- POMGNT1 (protein O-linked mannose N-acetylglucosaminyltransferase 1 (beta 1,2-))
- DPM1 (dolichyl-phosphate mannosyltransferase subunit 1, catalytic)
- GALNT4 (polypeptide N-acetylgalactosaminyltransferase 4)
- TMTC2 (transmembrane O-mannosyltransferase targeting cadherins 2)
- FUT3 (fucosyltransferase 3 (Lewis blood group))
- GALNT15 (polypeptide N-acetylgalactosaminyltransferase 15)
- POFUT3 (protein O-fucosyltransferase 3)
- POMT1 (protein O-mannosyltransferase 1)
- PLOD2 (procollagen-lysine,2-oxoglutarate 5-dioxygenase 2)
- OGA (O-GlcNAcase)
- ST6GAL1 (ST6 beta-galactoside alpha-2,6-sialyltransferase 1)
- ST8SIA6 (ST8 alpha-N-acetyl-neuraminide alpha-2,8-sialyltransferase 6)
- POFUT1 (protein O-fucosyltransferase 1)
- SLC35A4 (solute carrier family 35 member A4)
- GALNT14 (polypeptide N-acetylgalactosaminyltransferase 14)
- POGLUT2 (protein O-glucosyltransferase 2)
- FUT2 (fucosyltransferase 2 (H blood group))
- XXYLT1 (xyloside xylosyltransferase 1)
- TMTC1 (transmembrane O-mannosyltransferase targeting cadherins 1)
- POFUT2 (protein O-fucosyltransferase 2)
- FKTN (fukutin)
- TMTC4 (transmembrane O-mannosyltransferase targeting cadherins 4)
- TET1 (tet methylcytosine dioxygenase 1)
- CHST4 (carbohydrate sulfotransferase 4)
- GALNT6 (polypeptide N-acetylgalactosaminyltransferase 6)
- GALNT8 (polypeptide N-acetylgalactosaminyltransferase 8)
- POMT2 (protein O-mannosyltransferase 2)
- FUT4 (fucosyltransferase 4)
- RXYLT1 (ribitol xylosyltransferase 1)
- GALNT16 (polypeptide N-acetylgalactosaminyltransferase 16)
- GXYLT1 (glucoside xylosyltransferase 1)
- B3GALNT2 (beta-1,3-N-acetylgalactosaminyltransferase 2)
- FKRP (fukutin related protein)
- GALNTL6 (polypeptide N-acetylgalactosaminyltransferase like 6)
- TET2 (tet methylcytosine dioxygenase 2)
- GALNT10 (polypeptide N-acetylgalactosaminyltransferase 10)
- PGM3 (phosphoglucomutase 3)
- GALNT7 (polypeptide N-acetylgalactosaminyltransferase 7)
- TMTC3 (transmembrane O-mannosyltransferase targeting cadherins 3)
- ST3GAL4 (ST3 beta-galactoside alpha-2,3-sialyltransferase 4)
- POMGNT2 (protein O-linked mannose N-acetylglucosaminyltransferase 2 (beta 1,4-))
- POGLUT1 (protein O-glucosyltransferase 1)
- GCNT3 (glucosaminyl (N-acetyl) transferase 3, mucin type)
- GALNT2 (polypeptide N-acetylgalactosaminyltransferase 2)
- ST3GAL2 (ST3 beta-galactoside alpha-2,3-sialyltransferase 2)
- GCNT4 (glucosaminyl (N-acetyl) transferase 4)
- GALNT17 (polypeptide N-acetylgalactosaminyltransferase 17)
- GALNT11 (polypeptide N-acetylgalactosaminyltransferase 11)
- GXYLT2 (glucoside xylosyltransferase 2)
- FUT9 (fucosyltransferase 9)
- LARGE1 (LARGE xylosyl- and glucuronyltransferase 1)
- PLOD1 (procollagen-lysine,2-oxoglutarate 5-dioxygenase 1)
- B3GLCT (beta 3-glucosyltransferase)
- OGT (O-linked N-acetylglucosamine (GlcNAc) transferase)
- POFUT4 (protein O-fucosyltransferase 4)
- ST3GAL3 (ST3 beta-galactoside alpha-2,3-sialyltransferase 3)
- POMK (protein O-mannose kinase)
- B4GAT1 (beta-1,4-glucuronyltransferase 1)
- LARGE2 (LARGE xylosyl- and glucuronyltransferase 2)
- GALNT5 (polypeptide N-acetylgalactosaminyltransferase 5)
- COLGALT1 (collagen beta(1-O)galactosyltransferase 1)
- C1GALT1C1 (C1GALT1 specific chaperone 1)
- EOGT (EGF domain specific O-linked N-acetylglucosamine transferase)
- ST3GAL1 (ST3 beta-galactoside alpha-2,3-sialyltransferase 1)
- MGAT5B (alpha-1,6-mannosylglycoprotein 6-beta-N-acetylglucosaminyltransferase B)
- A4GNT (alpha-1,4-N-acetylglucosaminyltransferase)
- GALNT13 (polypeptide N-acetylgalactosaminyltransferase 13)
- GALNT3 (polypeptide N-acetylgalactosaminyltransferase 3)
- B4GALT5 (beta-1,4-galactosyltransferase 5)
- GALNT12 (polypeptide N-acetylgalactosaminyltransferase 12)
- POGLUT3 (protein O-glucosyltransferase 3)
- B3GNT6 (UDP-GlcNAc:betaGal beta-1,3-N-acetylglucosaminyltransferase 6)
- FUT1 (fucosyltransferase 1 (H blood group))
- SLC35A1 (solute carrier family 35 member A1)

Gene set: Protein O-linked Glycosylation (GO:0006493)
